Relations of Homo sapiens TREH in curated interaction databases, through Pathway Commons

TREH interacts with AGPAT1 (HPRD) [PMID 15174051]; APOA1 (HPRD) [PMID 15174051]; APOC1 (HPRD) [PMID 15174051]; APOC3 (HPRD) [PMID 15174051]; C1QA (HPRD) [PMID 15174051]; C1QC (HPRD) [PMID 15174051]; CLU (HPRD) [PMID 15174051]; CNMD (HPRD) [PMID 15174051]; CP (HPRD) [PMID 15174051]; CTSL (HPRD) [PMID 15174051]; DNTT (HPRD) [PMID 15174051]; FAM83C (HPRD) [PMID 15174051]; FGA (HPRD) [PMID 15174051]; FN1 (HPRD) [PMID 15174051]; GPAA1 (IntAct/BioGRID) [PMID 28514442, 33961781]; IGKC (HPRD) [PMID 15174051]; KRT1 (HPRD) [PMID 15174051]; KRT16 (HPRD) [PMID 15174051]; KRT9 (HPRD) [PMID 15174051]; MACF1 (HPRD) [PMID 15174051]; MOCOS (HPRD) [PMID 15174051]; NLRP1 (HPRD) [PMID 15174051]; PDE4B (HPRD) [PMID 15174051]; POLR3G (HPRD) [PMID 15174051]; PTPN5 (HPRD) [PMID 15174051].
TREH interacts with QDPR (HPRD) [PMID 15174051]; RABEPK (HPRD) [PMID 15174051]; SAFB2 (HPRD) [PMID 15174051]; SERTAD3 (HPRD) [PMID 15174051]; SETX (HPRD) [PMID 15174051]; TNS3 (HPRD) [PMID 15174051]; TTR (HPRD) [PMID 15174051]; TXNDC2 (HPRD) [PMID 15174051]; ZBTB33 (HPRD) [PMID 15174051].